# sinoatrial node

Organism: Danio rerio
Source: FishEnrichr library Anatomy GeneRIF Predicted zscore
Set type: genes predicted for the term from their co-expression with genes already linked to it

Genes (37):
alcama, atp5if1a, bhlhe22, cdh2, dmbx1a, elovl4b, gbx2, gnat2, gnrh3, hoxd4a, hspb7, irx4a, isl2a, kcnh6a, mab21l1, myh7, nppa, nppb, nr2f1a, ntn1b, opn1sw2, otpb, otx2b, pax6b, phox2bb,
popdc2, pou3f2b, prom1b, rax, rnf207b, rpl36, six3b, six6b, tbx2a, tfap2a, vsx1, zeb1b
